Organism: Homo sapiens
Source: Enrichr library DSigDB
Set type: genes related to a drug: targets, kinase assay hits, perturbation signatures and literature links
Resource: http://tanlab.ucdenver.edu/DSigDB/DSigDBv1.0/

Genes (34):
- ABCB1 (ATP binding cassette subfamily B member 1)
- ABCC2 (ATP binding cassette subfamily C member 2)
- ABCG2 (ATP binding cassette subfamily G member 2 (JR blood group))
- ALB (albumin)
- ATM (ATM serine/threonine kinase)
- CDH1 (cadherin 1)
- COL1A1 (collagen type I alpha 1 chain)
- CTNNB1 (catenin beta 1)
- CXCL8 (C-X-C motif chemokine ligand 8)
- CYP19A1 (cytochrome P450 family 19 subfamily A member 1)
- CYP3A4 (cytochrome P450 family 3 subfamily A member 4)
- ESR2 (estrogen receptor 2)
- FN1 (fibronectin 1)
- GJA1 (gap junction protein alpha 1)
- GNAI1 (G protein subunit alpha i1)
- HRAS (HRas proto-oncogene, GTPase)
- ITGA5 (integrin subunit alpha 5)
- JUN (Jun proto-oncogene, AP-1 transcription factor subunit)
- MAP2K1 (mitogen-activated protein kinase kinase 1)
- MAP2K2 (mitogen-activated protein kinase kinase 2)
- MAP3K1 (mitogen-activated protein kinase kinase kinase 1)
- MAPK1 (mitogen-activated protein kinase 1)
- MAPK3 (mitogen-activated protein kinase 3)
- NFE2L2 (NFE2 like bZIP transcription factor 2)
- NR1H4 (nuclear receptor subfamily 1 group H member 4)
- NR1I2 (nuclear receptor subfamily 1 group I member 2)
- PI4KA (phosphatidylinositol 4-kinase alpha)
- RAF1 (Raf-1 proto-oncogene, serine/threonine kinase)
- RB1 (RB transcriptional corepressor 1)
- RGS12 (regulator of G protein signaling 12)
- SLC10A1 (solute carrier family 10 member 1)
- SLC22A1 (solute carrier family 22 member 1)
- TP53 (tumor protein p53)
- VIM (vimentin)

Gene set: heptachlor CTD 00006083
